2-(3-amino-3-carboxypropyl)histidine synthase activity
Sus scrofa, Gene Ontology annotations

Catalysis of the reaction S-adenosyl-L-methionine + L-histidine-[translation elongation factor 2] = S-methyl-5-thioadenosine + 2-[(3S)-3-amino-3-carboxypropyl]-L-histidine-[translation elongation factor 2].

Identifier: GO:0090560
Parent terms: is a transferase activity, transferring alkyl or aryl (other than methyl) groups
Aspect: molecular function
Evidence codes: IEA electronic annotation

Genes annotated directly (2):
- DPH1 (diphthamide biosynthesis 1): contributes to, IEA | enables, IEA
- DPH2 (diphthamide biosynthesis 2): contributes to, IEA | enables, IEA
